Organism: Mus musculus
Source: Gene Ontology annotations
Aspect: cellular component
Evidence codes: IBA biological aspect of ancestor; IEA electronic annotation; ISO sequence orthology; ISS sequence or structural similarity; TAS traceable author statement

Genes annotated directly (3):
- Furin (furin, paired basic amino acid cleaving enzyme): located in, TAS PMID:12360192
- Nrgn (neurogranin): located in, ISO; IEA
- Rassf9 (Ras association (RalGDS/AF-6) domain family (N-terminal) member 9): is active in, IBA | located in, ISS; ISO; IEA

Further genes annotated to more specific terms (18):
Ap1m2 Clba1 Ap1s2 Synrg Cltc Oca2 Clta Ap1s3 Aftph Cltb Ap1m1 Ap2b1 Slc18a3 Ap4b1 Ap1s1 Ap1g2 Ap1g1 Ap1b1

GO term: trans-Golgi network transport vesicle membrane
The lipid bilayer surrounding a vesicle transporting substances between the trans-Golgi network and other parts of the cell.
Identifier: GO:0012510
Synonyms: TGN transport vesicle membrane; trans-Golgi network constitutive secretory pathway transport vesicle membrane
Parent terms: is a transport vesicle membrane; is a Golgi-associated vesicle membrane; is a clathrin-coated vesicle membrane; part of trans-Golgi network transport vesicle
Child terms with annotated genes: clathrin coat of trans-Golgi network vesicle (17); cytoplasmic side of trans-Golgi network transport vesicle membrane (1)
